LRMP
Homo sapiens, Harmonizome dataset NURSA Protein-Protein Interactions

lymphoid-restricted membrane protein. The protein encode dby this gene is expressed in a developmentally regulated manner in lymphoid cell lines and tissues. The protein is localized to the cytoplasmic face of the endoplasmic reticulum. [provided by RefSeq, Jul 2008] (NCBI Entrez Gene Database, 4033)

Link: http://www.ncbi.nlm.nih.gov/gene/4033
Set type: interacting protein
Association: protein-protein associations by co-occurrence of proteins in complexes recovered using IP-MS
Measurement: protein complex by immuno-precipitation followed by mass spectrometry

Genes (11):
- H2BC3 (H2B clustered histone 3)
- DOCK3 (dedicator of cytokinesis 3)
- ACACA (acetyl-CoA carboxylase alpha)
- ATP5F1B (ATP synthase F1 subunit beta)
- FANCD2 (FA complementation group D2)
- RAB37 (RAB37, member RAS oncogene family)
- ARHGEF25 (Rho guanine nucleotide exchange factor 25)
- DIO1 (iodothyronine deiodinase 1)
- RAB5A (RAB5A, member RAS oncogene family)
- APC2 (APC regulator of Wnt signaling pathway 2)
- KCNQ2 (potassium voltage-gated channel subfamily Q member 2)
